LGALS12 (Homo sapiens): relations recorded in curated interaction databases

LGALS12 interacts with ATP13A3 (BioGRID) [PMID 33961781]; CSPG4 (BioGRID) [PMID 33961781]; EMB (IntAct/BioGRID) [PMID 26186194, 28514442, 33961781]; HSPA2 (BioGRID) [PMID 33961781]; HSPA8 (BioGRID) [PMID 33961781]; ITGA5 (BioGRID) [PMID 33961781]; LIMD1 (IntAct/BioGRID) [PMID 26186194, 28514442, 33961781]; PTPRA (BioGRID) [PMID 33961781]; PTPRK (BioGRID) [PMID 33961781]; SLC38A5 (BioGRID) [PMID 33961781]; SLCO4A1 (BioGRID) [PMID 33961781]; VPS13C (IntAct/BioGRID) [PMID 26186194, 28514442, 33961781].